# Hajdu-Cheney syndrome

Organism: Homo sapiens
Source: Alliance of Genome Resources disease annotations
Evidence codes: IAGP association of genotype and phenotype; IEA electronic annotation

A bone disease characterized by short stature, coarse and dysmorphic facies, bowing of the long bones, and vertebral anomalies that has material basis in heterozygous mutation in the NOTCH2 gene on chromosome 1p12.

Associated genes (1):
- NOTCH2 (notch receptor 2): implicated via orthology, IEA based on Notch2 (Mmu) | implicated, IAGP

Identifier: DOID:2736
Synonyms: acroosteolysis with osteoporosis and changes in skull and mandible; arthrodentoosteodysplasia; arthrodentoosteodysplasias; Cheney syndrome; HJCYS; multicentric osteolyses
Parent terms: is a autosomal dominant disease; is a syndrome; is a Acro-Osteolysis; is a Musculoskeletal Abnormalities
